four-way junction DNA binding
Aspergillus nidulans FGSC A4, Gene Ontology annotations

Binding to a DNA segment containing four-way junctions, also known as Holliday junctions, a structure where two DNA double strands are held together by reciprocal exchange of two of the four strands, one strand each from the two original helices.

Identifier: GO:0000400
Synonyms: Holliday junction binding
Parent terms: is a DNA secondary structure binding
Child terms with annotated genes: crossed form four-way junction DNA binding (1)
Aspect: molecular function
Evidence codes: IBA biological aspect of ancestor; IEA electronic annotation

Genes annotated directly (4):
- ANIA_06728 (uncharacterized protein): contributes to, IBA
- ANIA_01708 (mismatch repair ATPase MSH6): enables, IEA
- ANIA_10322 (putative Rad51 family DNA repair protein): contributes to, IBA
- mph1 (3'-5' DNA helicase): enables, IBA

Further genes annotated to more specific terms (1):
ANIA_10555
